# NUMA1

Organism: Homo sapiens
Source: miEAA, NPInter mature

microRNAs (27):
- hsa-miR-106a-3p
- hsa-miR-1289
- hsa-miR-134-5p
- hsa-miR-1827
- hsa-miR-18a-3p
- hsa-miR-18b-5p
- hsa-miR-1915-3p
- hsa-miR-26b-3p
- hsa-miR-2861
- hsa-miR-30c-1-3p
- hsa-miR-30c-2-3p
- hsa-miR-3189-3p
- hsa-miR-3192-5p
- hsa-miR-3197
- hsa-miR-376a-3p
- hsa-miR-376b-3p
- hsa-miR-4270
- hsa-miR-4316
- hsa-miR-4320
- hsa-miR-4327
- hsa-miR-4735-5p
- hsa-miR-485-3p
- hsa-miR-486-3p
- hsa-miR-499a-3p
- hsa-miR-520f-3p
- hsa-miR-7-2-3p
- hsa-miR-769-3p
